nuclear pore distribution (GO:0031081)
Drosophila melanogaster, FlyEnrichr library GO Biological Process GeneRIF Predicted zscore

Set type: genes predicted for the term from their co-expression with genes already linked to it

Genes (21):
- U2af50 (U2 small nuclear riboprotein auxiliary factor 50)
- ball (ballchen)
- Prp19 (Pre-RNA processing factor 19)
- Gen (XPG-like endonuclease)
- hyx (hyrax)
- asun (asunder)
- PCNA (Proliferating cell nuclear antigen)
- thoc5 (thoc5)
- Pbp49 (PSEA-binding protein 49kD)
- CSN6 (COP9 signalosome subunit 6)
- Bub3 (Bub3)
- IntS14 (Integrator 14)
- Su(var)205 (Suppressor of variegation 205)
- Sce (Sex combs extra)
- Ote (Otefin)
- rept (reptin)
- Incenp (Inner centromere protein)
- aurB (aurora B)
- eIF3e (eukaryotic translation initiation factor 3 subunit e)
- Caf1-55 (Chromatin assembly factor 1, p55 subunit)
- BubR1 (Bub1-related kinase)
